COG complex
Aspergillus nidulans FGSC A4, Gene Ontology annotations

A multisubunit tethering complex of the CATCHR family (complexes associated with tethering containing helical rods) that has a role in tethering vesicles to the Golgi prior to fusion. Composed of 8 subunits COG1-8.

Identifier: GO:0017119
Synonyms: conserved oligomeric Golgi complex; Golgi transport complex
Parent terms: is a vesicle tethering complex; part of Golgi apparatus
Aspect: cellular component
Evidence codes: IBA biological aspect of ancestor; IEA electronic annotation

Genes annotated directly (4):
- ANIA_04886 (Golgi transport complex subunit COG3): part of, IBA
- ANIA_06596 (uncharacterized protein): part of, IEA
- ANIA_07462 (Golgi transport complex subunit COG4): part of, IBA
- cog6 (Golgi transport complex subunit COG6): part of, IBA; IEA
